Organism: Danio rerio
Source: FishEnrichr library GO Biological Process 2018
Set type: genes annotated to a Gene Ontology biological process

Genes (13):
dffb dicer1 dnase1 dnase1l1 dnase1l1l dnase1l4 dnase2 dnase2b endog exog fen1 LOC103910196 zgc:110269

Gene list: DNA catabolic process, endonucleolytic (GO:0000737)
